Organism: Escherichia coli K-12
Source: Gene Ontology annotations
Aspect: biological process
Evidence codes: IBA biological aspect of ancestor; IC inferred by curator; IDA direct assay; IEA electronic annotation; IGI genetic interaction; IMP mutant phenotype; NAS non-traceable author statement

Genes annotated directly (16):
- sucB (2-oxoglutarate dehydrogenase E2 subunit): acts upstream of or within, IMP PMID:6284701 | involved in, IDA PMID:17367808; IEA; IBA
- lpd (lipoamide dehydrogenase): involved in, IDA PMID:17367808
- gltA (citrate synthase): involved in, IEA; IBA
- sucA (subunit of E1(0) component of 2-oxoglutarate dehydrogenase): involved in, IDA PMID:17367808; IBA
- sucD (succinyl-CoA synthetase subunit alpha): involved in, NAS PMID:10353839; IBA; IEA
- aceK (isocitrate dehydrogenase kinase/phosphatase): acts upstream of or within, IC PMID:6292732 | involved in, IEA
- fumA (fumarase A): acts upstream of or within, IMP PMID:6296045 | involved in, IBA; IEA
- fumC (fumarase C): involved in, IEA; IBA
- acnB (AcnB): acts upstream of or within, NAS PMID:10589714 | involved in, IEA; IBA
- prpC (2-methylcitrate synthase): involved in, IEA; IBA
- acnA (aconitate hydratase 1): acts upstream of or within, NAS PMID:10589714 | involved in, IBA; IEA
- sucC (succinyl-CoA synthetase subunit beta): acts upstream of or within, IMP PMID:3543212 | involved in, NAS PMID:10353839; IEA; IBA
- mdh (malate dehydrogenase): acts upstream of or within, IDA PMID:2993232 | involved in, IEA
- sdhA (succinate:quinone oxidoreductase, FAD binding protein): acts upstream of or within, IGI with sdhB PMID:15543598 | involved in, IEA; IBA
- icd (isocitrate dehydrogenase): acts upstream of or within, IDA PMID:4932752 | involved in, IEA; IBA
- fumB (fumarase B): acts upstream of or within, IGI with fumA PMID:3005475 | involved in, IBA; IEA

Genes annotated directly: involved in, IEA (8):
aspA, frdB, mqo, ppc, prpD, sdhB, sdhC, sdhD

Genes annotated directly: involved in, IBA (5):
- yahF (putative acyl-CoA synthetase YahF)
- ybhJ (putative hydratase YbhJ)
- ttdA (L(+)-tartrate dehydratase subunit alpha)
- AllF
- sad (succinate semialdehyde dehydrogenase (NAD(P)(+)) Sad)

Complexes and other annotated entities (2):
- 2-oxoglutarate dehydrogenase complex: involved in, IDA PMID:17367808
- Succinyl-CoA synthetase: involved in, NAS PMID:10353839

GO term: tricarboxylic acid cycle
A nearly universal metabolic pathway in which the acetyl group of acetyl coenzyme A is effectively oxidized to two CO2 and four pairs of electrons are transferred to coenzymes. The acetyl group combines with oxaloacetate to form citrate, which undergoes successive transformations to isocitrate, 2-oxoglutarate, succinyl-CoA, succinate, fumarate, malate, and oxaloacetate again, thus completing the cycle. In eukaryotes the tricarboxylic acid is confined to the mitochondria. See also glyoxylate cycle.
Identifier: GO:0006099
Synonyms: citric acid cycle; Krebs cycle; oxidative TCA cycle; TCA cycle
Parent terms: is a primary metabolic process; part of aerobic respiration
